Relations of Homo sapiens HMGN3 in MSigDB transcription factor motif sets, through Pathway Commons

HMGN3 has its expression controlled by CEBPA; FOXJ1; FOXO4; PAX5; RFX1; SOX9; SPI1; TP53.